Organism: Xenopus laevis
Source: Alliance of Genome Resources disease annotations
Evidence codes: IEA electronic annotation

Associated genes (16):
- il10.L (interleukin 10 L homeolog): marker via orthology, IEA based on IL10 (Hsa)
- gstt1.L (glutathione S-transferase theta 1 L homeolog): implicated via orthology, IEA based on GSTT1 (Hsa)
- faap100.L (FA core complex associated protein 100 L homeolog): implicated via orthology, IEA based on FAAP100 (Hsa)
- fanci.L (FA complementation group I L homeolog): implicated via orthology, IEA based on FANCI (Hsa)
- ifng.L (interferon gamma L homeolog): marker via orthology, IEA based on IFNG (Hsa)
- fanca.L (FA complementation group A L homeolog): implicated via orthology, IEA based on FANCA (Hsa)
- gstm1.S (glutathione S-transferase mu 1 S homeolog): implicated via orthology, IEA based on GSTM1 (Hsa)
- brca2.L (BRCA2, DNA repair associated L homeolog): implicated via orthology, IEA based on BRCA2 (Hsa)
- fancg.S (FA complementation group G S homeolog): implicated via orthology, IEA based on FANCG (Hsa)
- prf1.L (perforin 1 L homeolog): marker via orthology, IEA based on PRF1 (Hsa)
- tnf.S (tumor necrosis factor S homeolog): marker via orthology, IEA based on TNF (Hsa)
- fancc.L (FA complementation group C L homeolog): implicated via orthology, IEA based on FANCC (Hsa)
- tnf.L (tumor necrosis factor L homeolog): marker via orthology, IEA based on TNF (Hsa)
- fancd2.L (FA complementation group D2 L homeolog): implicated via orthology, IEA based on FANCD2 (Hsa)
- il10.S (interleukin 10 S homeolog): marker via orthology, IEA based on IL10 (Hsa)
- ifng.S (interferon gamma S homeolog): marker via orthology, IEA based on IFNG (Hsa)

Further genes annotated to more specific terms (17):
- brca1.L (breast cancer 1 L homeolog)
- brip1.L (BRCA1 interacting DNA helicase 1 L homeolog)
- ercc4.L (excision repair cross-complementation group 4 L homeolog)
- fance.L (FA complementation group E L homeolog)
- fancf.L (FA complementation group F L homeolog)
- fancl.L (FA complementation group L L homeolog)
- mad2l2.S (mitotic arrest deficient 2 like 2 S homeolog)
- palb2.L (partner and localizer of BRCA2 L homeolog)
- palb2.S (partner and localizer of BRCA2 S homeolog)
- rad51.L (RAD51 recombinase L homeolog)
- rad51.S (RAD51 recombinase S homeolog)
- rad51c.L (RAD51 paralog C L homeolog)
- rfwd3.L (ring finger and WD repeat domain 3 L homeolog)
- rfwd3.S (ring finger and WD repeat domain 3 S homeolog)
- slx4.L (SLX4 structure-specific endonuclease subunit L homeolog)
- ube2t.S (ubiquitin conjugating enzyme E2T S homeolog)
- xrcc2.S (DNA repair protein XRCC2-like S homeolog)

Disease: Fanconi anemia
A congenital hypoplastic anemia characterized by progressive pancytopenia with bone marrow failure, variable congenital malformations and predisposition to develop hematological or solid tumors. It is a result of a genetic defect in a cluster of proteins responsible for DNA repair.
Identifier: DOID:13636
Synonyms: Fanconi's anaemia; Fanconi's anemia; Fanconi anaemia; Fanconi anemias; Fanconi hypoplastic anemia; Fanconi pancytopenia
Parent terms: is a congenital hypoplastic anemia; is a DNA Repair-Deficiency Disorders
Child terms with annotated genes: Fanconi anemia complementation group W (2); Fanconi anemia complementation group S (1); Fanconi anemia complementation group V (1); Fanconi anemia complementation group T (1); Fanconi anemia complementation group L (1); Fanconi anemia complementation group D2 (1); Fanconi anemia complementation group E (1); Fanconi anemia complementation group U (1); Fanconi anemia complementation group G (1); Fanconi anemia complementation group C (1); Fanconi anemia complementation group F (1); Fanconi anemia complementation group D1 (1); Fanconi anemia complementation group R (2); Fanconi anemia complementation group I (1); Fanconi anemia complementation group P (1); Fanconi anemia complementation group Q (1); Fanconi anemia complementation group N (2); Fanconi anemia complementation group A (1); Fanconi anemia complementation group O (1); Fanconi anemia complementation group J (1)
